Organism: Homo sapiens
Source: ENCORI (starBase), predicted sites supported by Argonaute CLIP-seq

Targets (856):
AARS1 ABHD2 AC087632.2 AC099850.2 AC116366.1 AC244197.3 ACKR3 ACP1 ACSL4 ACSL6 ACTG1 ACVR2B ADAM9 ADAMTS12 ADAMTS9 ADAR ADCY6 ADD3 ADGRL2 ADIPOR2 AEBP2 AEN AFF4 AGO3 AHCTF1
AHR AL096711.2 AL445685.3 AMD1 ANGPTL4 ANK2 ANKRD11 ANLN ANXA11 ANXA2 APC APLP2 APMAP APOA2 ARCN1 ARF3 ARF6 ARFGEF3 ARHGAP5 ARID2 ARIH1 ARK2N ARL2BP ARL6IP5 ARL6IP6
ARL8B ARMCX5-GPRASP2 ASB13 ASCC3 ATF3 ATG14 ATL3 ATP11C ATP13A3 ATP1B3 ATP2A2 ATP2B4 ATP5IF1 ATP6AP2 ATP6V0E1 ATP9A ATPAF1 AURKA AVL9 AXL B4GALT1 BAG2 BATF3 BAZ1B BBS10
BCAT1 BCL2L2 BEND4 BICD2 BLCAP BLOC1S5-TXNDC5 BMI1 BMPR2 BPNT2 BPTF BRD4 BRWD3 BZW1 C18orf32 C1QBP C1QTNF6 C2CD5 C2orf68 CA2 CAB39 CACUL1 CACYBP CALCRL CALD1 CALM1
CAMSAP2 CAP1 CASC3 CASP2 CASP3 CAST CBL CBX1 CBX3 CBX4 CCDC186 CCDC43 CCDC6 CCDC68 CCND1 CCND3 CCNG1 CCNK CCNL1 CCNL2 CD44 CD9 CDAN1 CDC42BPA CDC5L
CDCA4 CDCP1 CDK6 CDKN1B CEBPG CELF1 CELF2 CHD2 CHERP CHKA CHLSN CHMP1B CKAP2 CKAP5 CLCN3 CLCN5 CLDN11 CLDN7 CLEC17A CLIP1 CLK4 CLOCK CLSTN3 CMTM4 CNNM4
CNOT1 CNTNAP1 COL5A2 COL6A3 COLGALT2 COPZ1 CORO1C CPA4 CPD CREB1 CREB5 CREBRF CRIPT CRLF3 CRTAP CSNK1A1 CSNK1G1 CTDSPL CTTNBP2NL CUL3 CUL4A CUL4B CXADR CYBRD1 CYP26B1
CYP51A1 CYSTM1 CYTH1 CYTH3 DAAM2 DAB2 DCP2 DDHD2 DDIAS DDIT4 DDX21 DDX3X DENND10 DGCR8 DIP2B DIRAS1 DKK1 DLC1 DNAJB9 DNAJC16 DPH2 DPP9 DPY19L1 DSEL DSG2
DTL DTNA DTX3L E2F7 ECHDC1 EDC3 EDEM1 EEF1E1 EFNB2 EGLN3 EID1 EIF2AK1 EIF4B EIF5 ELK3 ELL2 EML4 ENC1 ENO1 EPB41 EPB41L5 EPC2 EPDR1 ERC1 ERLIN1
ERLIN2 ESM1 ETNK1 ETV5 EVL FAM107B FAM131A FAM76B FASTKD3 FBRS FBXL3 FBXL7 FBXO11 FBXO21 FEZ2 FHIP2A FHL1 FMNL3 FNDC3A FOXF1 FOXK2 FOXO1 FOXO3 FSAF1 FSD1L
FST FSTL1 FYCO1 G3BP1 G3BP2 GABARAPL1 GABRB3 GALC GAN GAPVD1 GCLC GINS2 GINS3 GLRX GMFB GNAI1 GNAI2 GNAI3 GNAQ GNB4 GOLGA5 GOLGB1 GOLM2 GOLPH3 GOPC
GPAM GPM6B GPRASP3 GRK3 GRPEL2 GRWD1 GSTA4 GTF2A1 GTF3C4 GTPBP3 GXYLT1 GYG1 GYS1 H3-3B HCLS1 HDAC7 HDIP1 HECTD4 HIC2 HIPK1 HIPK2 HIPK3 HIVEP2 HMG20A HMOX1
HNRNPC HNRNPR HOXB3 HPS3 HS2ST1 HSDL1 HSP90AA1 HYCC1 HYCC2 IDS IGF2BP1 IL6ST ILF3 INPP5F INSIG1 INSM1 INTS6L IP6K2 IQGAP1 ITGAV ITM2B ITSN1 JMJD1C JRK KALRN
KAT2A KBTBD3 KCNH8 KCNMA1 KDM5A KHNYN KIAA0232 KIAA0408 KLF10 KLF13 KLHL5 KRT80 L3MBTL2 LAMC1 LATS2 LCOR LCP1 LIFR LIN28B LMNA LMNB1 LMO3 LMTK2 LOXL2 LPGAT1
LPP LRATD2 LRRC58 LUZP1 M6PR MAF MAGED1 MAGOHB MAL2 MANEA MANEAL MAP1B MAP2 MAP3K21 MAP3K3 MAP4 MAPK8 MAPKAPK5 MAT2A MAU2 MBNL1 MBNL2 MBNL3 MCC MCL1
MCM3 MED24 MED4 MEF2D MEGF9 MEX3B MFAP3L MKLN1 MLEC MLLT10 MME MMGT1 MMP1 MMP16 MMRN1 MMUT MN1 MOB4 MPZL1 MPZL2 MRI1 MRPL19 MRPL35 MRPL42 MSMO1
MTAP MTCL1 MTHFR MTPN MXD1 MXRA7 MYH10 MYO6 MYOF N4BP1 NAB1 NAT10 NBN NCAPG2 NCOA2 NCOA4 NDEL1 NDRG1 NDST1 NEBL NFAT5 NFATC4 NFE2L1 NFIB NFKBIZ
NFYA NHLRC2 NIPSNAP3A NMNAT2 NMT1 NPLOC4 NPR3 NRAS NRBF2 NRCAM NRIP1 NUAK2 NUCKS1 NUDT16 NUP50 NUP98 NXPE3 OAZ2 OCIAD1 OCRL OGA OGFOD2 OGG1 OGT ONECUT2
OSR2 OSTM1 OTUD3 OTUD4 PABIR1 PAFAH1B1 PAICS PAK4 PAN3 PANK3 PAPPA PARD6B PARP12 PBDC1 PCBD2 PCDHA1 PCDHA10 PCDHA11 PCDHA12 PCDHA13 PCDHA2 PCDHA3 PCDHA4 PCDHA5 PCDHA6
PCDHA7 PCDHA8 PCDHA9 PCDHAC1 PCDHAC2 PCDHB9 PCDHGC3 PCF11 PCGF3 PCLAF PCMTD2 PDCD4 PDHX PDLIM5 PDPN PDXK PDXP PDZD4 PDZD8 PEBP1 PEDS1 PEF1 PEG10 PEX5L PGK1
PGM2L1 PGM3 PHF6 PHLPP2 PI15 PID1 PIGM PIK3AP1 PJA2 PKN2 PLAGL2 PLCB2 PLEKHA3 PLK2 PLXNB2 PMEPA1 PMP22 PNKD PNMA8A POLE POLR1G POLR3G PPARA PPIP5K2 PPP1CB
PPP1R12A PPP3CA PPP4R3A PPP4R3B PPP6R3 PRDX3 PREB PRKAA1 PRKAA2 PRKAB2 PRKAR1A PRKAR2B PRKD3 PRNP PROX1 PRRC2C PSMD12 PSPC1 PTCH1 PTDSS1 PTEN PTPN2 PTPN4 PUM2 PXMP4
QKI RAB14 RAB31 RAB35 RAB5B RAB7A RAB8B RABEP1 RACGAP1 RAD23B RAD50 RAI14 RAPH1 RASSF3 RBM14 RBM27 RC3H1 RCAN2 RDH10 REG1B RERE RETSAT REXO1 RFC1 RGL1
RGMB RGS4 RHOA RHOBTB3 RHOQ RHOT1 RIC3 RIOK1 RMDN3 RND3 RNF111 RNF114 RNF14 RNF182 RNF40 RORA RPA1 RPL13A RPL17-C18orf32 RPRD1B RPRD2 RPUSD1 RRM1 RRM2 RRM2B
RRP15 RSL24D1 RSPRY1 RTL8A RUNX1 RUSC1 RXRA S100A16 SACM1L SACS SAPCD2 SARAF SAV1 SAXO6 SBF1 SCAMP1 SCML1 SCOC SDC1 SDC4 SDCBP SDHAF2 SDR39U1 SEC14L1 SEC23A
SEC61A1 SECISBP2L SELENOI SELENON SELENOT SEMA6D SEPTIN2 SERBP1 SERP1 SESN2 SETD6 SFXN1 SFXN3 SGTA SH3BP2 SH3BP5 SH3BP5L SH3GL1 SH3PXD2A SHANK2 SHB SHOC2 SIGMAR1 SIK1 SIX1
SLC16A1 SLC16A14 SLC1A2 SLC22A23 SLC22A9 SLC25A12 SLC25A23 SLC25A28 SLC25A33 SLC25A40 SLC26A2 SLC31A1 SLC35F2 SLC38A1 SLC39A10 SLC39A14 SLC39A6 SLC6A6 SLC7A11 SLTM SMAD5 SMARCD1 SMC4 SMCR8 SMG1
SMG8 SNN SNRK SNRPF SNX1 SNX27 SOCS6 SORBS2 SORT1 SOX4 SOX5 SOX9 SPCS3 SPECC1L SPRED2 SPRTN SPRYD7 SPTY2D1 SREK1IP1 SRSF5 SSH2 SSR3 SSX2IP ST3GAL2 STARD4
STAU2 STK39 STK40 STMN1 STX12 SUSD1 SYAP1 SYF2 SYNJ2 SZRD1 TAF11 TAF15 TAF5 TANC2 TAOK2 TBC1D2B TCF4 TEAD1 TENT5A TERF2IP TET3 TFRC TGOLN2 TGS1 THBD
THBS1 TIA1 TIMM10B TJAP1 TJP1 TMCO1 TMED5 TMEM106B TMEM123 TMEM127 TMEM131 TMEM167A TMEM170B TMEM184B TMEM245 TMEM248 TMEM37 TMEM65 TMEM97 TMSB4X TMX1 TMX3 TNFRSF10B TNFRSF12A TNFSF10
TNRC6B TNS1 TOMM40L TOR1AIP1 TP53INP2 TPD52 TPM3 TPP1 TRAF6 TRAK1 TRAM2 TRIM2 TRIM22 TRIM47 TRIM5 TRIM8 TRRAP TSKU TSLIG2 TSPAN13 TTLL7 TUBG2 TWF1 TXNDC12 TXNDC5
TXNIP TXNRD1 TYK2 UBE2B UBE2G1 UBE2I UBE2J1 UBE2Z UBN2 UBP1 UFL1 UGGT1 UNC13B UNKL UPF2 USP22 USP8 USP9X UTRN VAMP3 VDAC1 VGLL4 VKORC1L1 VLDLR VMA21
VMP1 WAPL WASF3 WASL WDFY3 WDR36 WDR4 WDR6 WDR76 WHAMM WNK1 WNT10B XPO1 XRN1 XRN2 YAP1 YIPF5 YJU2B YPEL5 Z83844.2 ZBTB10 ZBTB2 ZBTB33 ZBTB34 ZBTB38
ZBTB41 ZBTB5 ZC3H6 ZCCHC10 ZDHHC2 ZFP36L1 ZMAT3 ZMYND8 ZNF12 ZNF217 ZNF223 ZNF275 ZNF304 ZNF367 ZNF37A ZNF441 ZNF451 ZNF460 ZNF516 ZNF561 ZNF562 ZNF587 ZNF592 ZNF644 ZNF652
ZNF711 ZNF791 ZNFX1 ZRANB1 ZRANB2 ZSWIM6

microRNA: hsa-miR-519c-5p
